Gene list: PMC7966680-mmc2.xlsx-T09 Markers - CD4mem-up
Species: Homo sapiens
Database: Enrichr library Rummagene signatures
Study: PMC7966680
Set type: gene sets mined from supplementary tables of open-access papers
Resource: https://rummagene.com/

Labelled up (53):
ABCB1, AQP3, AQP9, AURKAIP1, BAIAP2L1, CCL5, CCR1, CEBPD, CLIC3, CTSZ, DUSP1, DUSP2, EEF1B2, ERN1, GPR65, GRN, HOPX, ID2, ITGA4, KCTD12, KLRB1, KLRG1, LIMS1, LYAR, MAF,
MAPRE2, MATK, MYBL1, NCR3, NINJ1, PDE4D, PLCB1, PLEKHA7, PLEKHO1, POLR1F, PPP2R2B, PTGDR, REL, SESN1, SLC43A2, SYTL2, TIMP1, TMEM156, TPPP3, TPT1, TPT1P8, TXNRD1, USP10, WASF3, XCL1,
XCL2, ZBTB16, ZFP36L1
